# ectopic cortical neuron

Organism: Mus musculus
Source: Mouse Genome Informatics, Mammalian Phenotype annotations of single-gene genotypes

appearance of a cerebral cortical neuron or group of cerebral cortical neurons in a region where it is not normally found

Genes whose perturbation gives this phenotype (3):
- Eml1 (echinoderm microtubule associated protein like 1): Eml1<heco>/Eml1<heco> PMID:18562329
- Magoh (mago homolog, exon junction complex core component): Magoh<Mos2>/Magoh<+> PMID:27780844
- Wdfy3 (WD repeat and FYVE domain containing 3): Wdfy3<disc>/Wdfy3<disc> PMID:25198012; Wdfy3<tm1a(KOMP)Mbp>/Wdfy3<tm1a(KOMP)Mbp> PMID:25198012

Identifier: MP:0011724
Synonyms: cortical neuron ectopia
Parent terms: is a ectopic neuron
